Organism: Homo sapiens
Source: Human Phenotype Ontology gene annotations

Genes with this phenotype in their diseases (3):
- ELANE (elastase, neutrophil expressed): severe congenital neutropenia 1 (OMIM:202700)
- RUNX1 (RUNX family transcription factor 1): hereditary thrombocytopenia and hematological cancer predisposition syndrome associated with RUNX1 (OMIM:601399, 1/1)
- SPRED1 (sprouty related EVH1 domain containing 1): Legius syndrome (ORPHA:137605, very rare)

Phenotype: Acute monocytic leukemia
The accumulation of transformed primitive hematopoietic blast cells, which lose their ability of normal differentiation and proliferation.
Identifier: HP:0004845
Synonyms: Acute monoblastic leukaemia; Acute monoblastic leukemia; Acute monocytic leukaemia; AML-M5; AMoL
Parent terms: is a Acute leukemia
